cellulose synthase activity
Escherichia coli K-12, Gene Ontology annotations

Catalysis of the reaction: nucleoside-disphosphate-glucose + ((1,4)-beta-D-glucosyl)(n) = nucleoside-disphosphate + ((1,4)-beta-D-glucosyl)(n+1).

Identifier: GO:0016759
Parent terms: is a glucosyltransferase activity
Child terms with annotated genes: cellulose synthase (UDP-forming) activity (1)
Aspect: molecular function
Evidence codes: IEA electronic annotation

Genes annotated directly (1):
- bcsA (cellulose synthase catalytic subunit): enables, IEA
